# DNA recombinase complex (GO:0097519)

Organism: Homo sapiens
Source: miEAA, GO Annotations indirect mature

microRNAs (23):
hsa-miR-105-5p, hsa-miR-1283, hsa-miR-130a-3p, hsa-miR-130b-3p, hsa-miR-186-5p, hsa-miR-301a-3p, hsa-miR-301b-3p, hsa-miR-3616-5p, hsa-miR-3666, hsa-miR-4295, hsa-miR-454-3p, hsa-miR-4694-3p, hsa-miR-4729, hsa-miR-4795-5p, hsa-miR-519a-3p, hsa-miR-519b-3p, hsa-miR-519c-3p, hsa-miR-548av-3p, hsa-miR-548g-3p, hsa-miR-5696, hsa-miR-573, hsa-miR-6771-3p, hsa-miR-7853-5p
